Phenotype: Lower-limb metaphyseal irregularity
Species: Homo sapiens
Database: Human Phenotype Ontology gene annotations
Description: Irregularity of the normally smooth surface of one or more metaphyses of a bone of the leg.
Identifier: HP:0030291
Parent terms: is a Metaphyseal irregularity
Child terms with annotated genes: Proximal femoral metaphyseal irregularity (8); Tibial metaphyseal irregularity (2); Fibular metaphyseal irregularity (1); Distal femoral metaphyseal irregularity (1)

Genes with this phenotype in their diseases (1):
- RPL13 (ribosomal protein L13): spondyloepimetaphyseal dysplasia, Isidor-Toutain type (OMIM:618728)

Further genes annotated to more specific terms (10):
- COL2A1 (collagen type II alpha 1 chain)
- TRPV4 (transient receptor potential cation channel subfamily V member 4)
- CFAP410 (cilia and flagella associated protein 410)
- SRP54 (signal recognition particle 54)
- RSPRY1 (ring finger and SPRY domain containing 1)
- CSPP1 (centrosome and spindle pole associated protein 1)
- KIAA0586 (KIAA0586)
- SBDS (SBDS ribosome maturation factor)
- DNAJC21 (DnaJ heat shock protein family (Hsp40) member C21)
- COL10A1 (collagen type X alpha 1 chain)
